# aphthous stomatitis

Organism: Danio rerio
Source: Alliance of Genome Resources disease annotations
Evidence codes: IEA electronic annotation

A stomatitis characterized by the repeated formation of benign and non-contagious mouth ulcers.

Associated genes (13):
- hspd1 (heat shock protein family D (Hsp60) member 1): marker via orthology, IEA based on HSPD1 (Hsa)
- il10 (interleukin 10): implicated via orthology, IEA based on IL10 (Hsa)
- mhc1uba (major histocompatibility complex class I UBA): implicated via orthology, IEA based on HFE (Hsa)
- mhc1uma (major histocompatibility complex class I UMA): implicated via orthology, IEA based on HFE (Hsa)
- mhc1zba (major histocompatibility complex class I ZBA): implicated via orthology, IEA based on HFE (Hsa)
- mhc1zca (major histocompatibility complex class I ZCA): implicated via orthology, IEA based on HFE (Hsa)
- mhc1zda (major histocompatibility complex class I ZDA): implicated via orthology, IEA based on HFE (Hsa)
- mhc1zea (major histocompatibility complex class I ZEA): implicated via orthology, IEA based on HFE (Hsa)
- mhc1zfa (major histocompatibility complex class I ZFA): implicated via orthology, IEA based on HFE (Hsa)
- mhc1zja (major histocompatibility complex class I ZJA): implicated via orthology, IEA based on HFE (Hsa)
- mthfr (methylenetetrahydrofolate reductase (NAD(P)H)): implicated via orthology, IEA based on MTHFR (Hsa)
- tgfb1a (transforming growth factor, beta 1a): implicated via orthology, IEA based on TGFB1 (Hsa)
- tgfb1b (transforming growth factor, beta 1b): implicated via orthology, IEA based on TGFB1 (Hsa)

Identifier: DOID:9663
Synonyms: aphtha; Aphthae; Aphthous Ulcer; aphthous ulceration; Aphthous Ulcers; Canker Sore
Parent terms: is a stomatitis
